regulation of proteolysis
Pseudomonas aeruginosa PAO1, Gene Ontology annotations

Any process that modulates the frequency, rate or extent of the hydrolysis of a peptide bond or bonds within a protein.

Identifier: GO:0030162
Synonyms: regulation of peptidolysis
Parent terms: is a regulation of protein metabolic process
Regulates: regulates proteolysis
Child terms with annotated genes: negative regulation of proteolysis (4); positive regulation of proteolysis (6)
Aspect: biological process
Evidence codes: IBA biological aspect of ancestor

Genes annotated directly (3):
- icp (inhibitor of cysteine peptidase): involved in, IBA
- PA1190 (hypothetical protein): involved in, IBA
- PA2604 (hypothetical protein): involved in, IBA

Further genes annotated to more specific terms (10):
mexT PA2523 ptxR amgR dksA algB PA1303 algQ ampR rhlR
